TRAZODONE
Homo sapiens, Enrichr library DGIdb Drug Targets 2024

Set type: protein targets of a drug or compound
Resource: https://dgidb.org/

Genes (11):
ADRA1A, ADRA1B, ADRA2A, HRH1, HSD17B10, HTR1A, HTR2A, HTR2C, KAT2A, SLC6A2, SLC6A4
